Transcription factor: ELF2 (E74 like ETS transcription factor 2)
Species: Homo sapiens
Database: ChEA3 tissue library, cervix
Content: genes co-expressed with the factor in samples of this tissue

Co-expressed genes (300):
SERPINA10, PLEKHD1, CYB5R4, GALR1, STK33, GCNT7, HTRA4, LHFPL5, DELEC1, SPTLC3, NEGR1, HAP1, GMEB1, HDAC4, ST8SIA5, KAT6A, TMEM192, RP11-484L7.2, EFCAB5, TECRL, KIRREL3, SLC14A2, RP11-551L14.4, CCDC83, PANK2,
FAM133B, WHAMMP2, AMER2, OLA1P3, RMC1, RP11-749H20.3, ABCC6, UBXN2B, ITK, CCDC169, ZNF597, CAMK4, TLL2, PCCA, CFAP69, AC012513.4, HPR, PATE4, RFTN2, RP11-46A10.8, AC073065.3, PABPC1P3, REDIC1, MAB21L3, CEP68,
RPL12P20, TCF7, EPPIN, PP2D1, POLHP1, CFAP221, CHMP1B2P, TTC34, AC002400.1, ACSM2A, SPATA6L, RP11-201O14.1, RP11-358L22.2, SF3A3P2, AC068491.3, ANKRD20A19P, TET2, RP1L1, ZNF814, MROH7, KIAA2012, SLC6A20, EXOC4, RP11-47I22.4, FAM221B,
MPPE1, RP11-169L17.3, RAB3IP, SPIDR, CDKL3, FBXW10, RPL7P21, ZNF407, AFG2A, RP11-212D19.5, UNC80, TTC7B, AKR1B15, ASB18, ADH4, RP11-462D18.2, AL023806.1, CFAP74, STKLD1, MSH4, DNAJC7, DRC9, CTC-281F24.3, AC063976.7, TRPV3,
LIX1L, FCRL5, RP11-243J16.8, MCTP1, CAV3, CDKL5, SCML4, SLC8A3, RP11-386I23.1, RP11-307A17.2, SMU1, HSD17B2, AL596220.1, GADL1, KCNK6, HOGA1, KIF6, ZSCAN16, RP11-762H8.2, ALG11, ASH1L, CCDC38, TRIM73, ASNSP6, SPDYE22P,
ZC3H11D, XRRA1, RP11-413N13.1, RPS16P5, CAPS2, SPEF2, ITGB1BP2, LEAP2, VPS35L, RP11-391L3.5, SECISBP2, ATG7, RPSAP67, SUB1P4, MAK, OGFOD1P1, EFCAB3, CHP2, RP11-536C10.3, CTD-2010I16.1, LLPH, KCNJ14, RPL12P37, C12orf76, ZNF124,
APOL4, FAM228B, AL645728.1, TAPT1, FAM106A, ZBP1, CCDC122, POU5F2, RPP14, ANXA13, RP11-631M6.3, RP11-10L12.2, CA13, REL, SPP2, BNIPL, ZNF426, RNF115, PPP1R1C, SCN3B, PRDM5, GRM7, TSPYL3, MCTP2, PKD1L2,
C18orf32, POU2AF1, SPATA31G1, ZNF415P1, USF3, TRAPPC3L, CA14, RP1-136J15.1, CEP135, VTI1A, TMC2, HUNK, ZNF37BP, DYRK1A, SLA2, LPP, POMK, UEVLD, SCUBE3, GPR155, RPL23AP82, NIM1K, GIPR, BOD1L1, LHFPL4,
ZNF544, KLB, FBXL20, ALPK1, AGO1, LAT2, CATSPERB, CYB5R5, RP11-397P13.6, RP11-44F14.1, SPAG16, RPL7AP6, FUT9, TSPAN18, SPDYE16, ZNF549, IRAK2, PIBF1, SLC16A4, RRP8, RP11-343H5.4, USP15, KIAA0825, EML6, CYP46A1,
MBP, KCNRG, LIN7C, RABL2A, CABP4, FABP7, DNTTIP2, NPAP1, TSHZ2, CCDC81, YIPF6, CMSS1, CACNA2D4, SHC4, TOGARAM2, EFCAB6, WTIP, LRRC4, GSTO2, CTRC, PDE7B, HYPK, RPS4XP5, CTC-303L1.1, DNAH17,
CCDC158, ZC3H8, CCDC144A, ERVW-1, FNTA, UTS2B, LSM8, PRDX3P2, KCNB1, FLACC1, SGK3, FNDC9, RP11-49I11.2, RP5-1198O20.5, DNAH14, RP11-46A10.6, DNM1, DBT, INPP5B, NAALAD2, UBE2B, CTD-2083E4.5, SEC14L5, ZPBP2, BLTP3B,
GATC, ZNF234, SULT1C2, ZSCAN30, TUBD1, PSMD10P1, NXNL2, HIGD1AP16, RPS6KL1, RP11-393I2.2, USP49, ADAMTSL3, AC013399.3, COLEC11, WHAMMP3, TMED11P, GVQW1, MTCYBP3, XAF1, INO80C, CTA-313A17.5, ATF7IP, TCEA1P4, MKI67P1, ZNF587P1
